fucose:proton symporter activity
Escherichia coli K-12, Gene Ontology annotations

Enables the transfer of a solute or solutes from one side of a membrane to the other according to the reaction: fucose(out) + H+(out) = fucose(in) + H+(in).

Identifier: GO:0015535
Synonyms: fucose:hydrogen symporter activity
Parent terms: is a hexose:proton symporter activity; is a fucose transmembrane transporter activity
Aspect: molecular function
Evidence codes: EXP inferred from experiment; IBA biological aspect of ancestor; IEA electronic annotation; IMP mutant phenotype

Genes annotated directly (1):
- fucP (L-fucose:H(+) symporter): enables, EXP PMID:22930818; IMP PMID:2829831; EXP PMID:8052131; IEA; 1 more
